Organism: Xenopus laevis
Source: Xenbase phenotype annotations

Genes whose perturbation gives this phenotype (13):
- arhgef2.L (Rho/Rac guanine nucleotide exchange factor 2 L homeolog): mRNA injection PMID:38925637
- arhgef2.S (Rho/Rac guanine nucleotide exchange factor 2 S homeolog): mRNA injection PMID:38925637
- cdc42ep3.L (CDC42 effector protein 3 L homeolog): morpholino injection PMID:31133876
- cdc42ep3.S (CDC42 effector protein 3 S homeolog): morpholino injection PMID:31133876
- dstn.L (destrin, actin depolymerizing factor L homeolog): morpholino injection PMID:38825188
- dstn.S (destrin, actin depolymerizing factor S homeolog): morpholino injection PMID:38825188
- fgfr1.L (fibroblast growth factor receptor 1 L homeolog): mRNA injection PMID:36105355
- myod1.L (myogenic differentiation 1 L homeolog): morpholino injection PMID:22954963
- myod1.S (myogenic differentiation 1 S homeolog): morpholino injection PMID:22954963
- rab7a.L (RAB7A, member RAS oncogene family L homeolog): morpholino injection PMID:36105355
- rab7a.S (RAB7A, member RAS oncogene family S homeolog): morpholino injection PMID:36105355
- tp53.L (tumor protein p53 L homeolog): mRNA injection PMID:9368757
- tp53.S (tumor protein p53 S homeolog): mRNA injection PMID:9368757

Phenotype: abnormal somite morphology
Any unspecified morphological anomaly of the somite, such as, for example, abnormal shape or colour.
Identifier: XPO:0101798
Synonyms: abnormal morphology of somite
